GO term: positive regulation of clathrin-dependent endocytosis
Species: Caenorhabditis elegans
Database: Gene Ontology annotations
Description: Any process that activates or increases the frequency, rate or extent of clathrin-mediated endocytosis.
Identifier: GO:2000370
Synonyms: positive regulation of clathrin coated pit-dependent endocytosis; positive regulation of clathrin-mediated endocytosis
Parent terms: is a positive regulation of receptor-mediated endocytosis; is a regulation of clathrin-dependent endocytosis
Regulates: positively regulates clathrin-dependent endocytosis
Aspect: biological process
Evidence codes: IEA electronic annotation; IGI genetic interaction; IMP mutant phenotype

Genes annotated directly (9):
- abi-1 (SH3 domain-containing protein): involved in, IMP (occurs in oocyte; has input vit-2) PMID:19798448
- cdc-42 (Cell division control protein 42 homolog): involved in, IMP (occurs in oocyte; has input vit-2) PMID:19798448
- chc-1 (putative clathrin heavy chain 1): involved in, IMP (occurs in oocyte; has input vit-2) PMID:19798448
- gex-2 (Cytoplasmic FMR1-interacting protein homolog): involved in, IMP (occurs in oocyte; has input vit-2) PMID:19798448
- gex-3 (Membrane-associated protein gex-3): involved in, IGI with wsp-1 PMID:19798448; IMP (occurs in oocyte; has input vit-2) PMID:19798448
- toca-1 (Transducer of Cdc42-dependent actin assembly protein 1 homolog): involved in, IGI with toca-2 PMID:19798448; IMP (occurs in oocyte; has input vit-2) PMID:19798448; IEA
- toca-2 (Transducer of Cdc42-dependent actin assembly protein 2 homolog): involved in, IGI with toca-1 PMID:19798448; IMP (occurs in oocyte; has input vit-2) PMID:19798448; IEA
- wsp-1 (CRIB domain-containing protein): involved in, IGI with gex-3, wve-1 PMID:19798448; IMP (occurs in oocyte; has input vit-2) PMID:19798448
- wve-1 (WH2 domain-containing protein;Wiskott-Aldrich syndrome protein family member): involved in, IGI with wsp-1 PMID:19798448; IMP (occurs in oocyte; has input vit-2) PMID:19798448
